# Abnormality of hand joint mobility

Organism: Homo sapiens
Source: Human Phenotype Ontology gene annotations

Genes with this phenotype in their diseases (1):
- CCN6 (cellular communication network factor 6): Progressive pseudorheumatoid dysplasia (ORPHA:1159, frequent)

Further genes annotated to more specific terms (55):
- CBL (Cbl proto-oncogene)
- RAB3GAP2 (RAB3 GTPase activating non-catalytic protein subunit 2)
- ESAM (endothelial cell adhesion molecule)
- HRAS (HRas proto-oncogene, GTPase)
- RPS6KA3 (ribosomal protein S6 kinase A3)
- COL1A1 (collagen type I alpha 1 chain)
- GNPTAB (N-acetylglucosamine-1-phosphate transferase subunits alpha and beta)
- TMCO1 (transmembrane and coiled-coil domains 1)
- COL5A1 (collagen type V alpha 1 chain)
- NLRP1 (NLR family pyrin domain containing 1)
- COL6A2 (collagen type VI alpha 2 chain)
- ZFX (zinc finger protein X-linked)
- PTDSS1 (phosphatidylserine synthase 1)
- ERI1 (exoribonuclease 1)
- ASAH1 (N-acylsphingosine amidohydrolase 1)
- HIVEP2 (HIVEP zinc finger 2)
- COL3A1 (collagen type III alpha 1 chain)
- HYAL1 (hyaluronidase 1)
- SLC13A1 (solute carrier family 13 member 1)
- GORAB (golgin, RAB6 interacting)
- P4HTM (prolyl 4-hydroxylase, transmembrane)
- MAP2K1 (mitogen-activated protein kinase kinase 1)
- CSGALNACT1 (chondroitin sulfate N-acetylgalactosaminyltransferase 1)
- YY1 (YY1 transcription factor)
- COMP (cartilage oligomeric matrix protein)
- PRR12 (proline rich 12)
- PKDCC (protein kinase domain containing, cytoplasmic)
- PIGG (phosphatidylinositol glycan anchor biosynthesis class G (EMM blood group))
- PROKR2 (prokineticin receptor 2)
- OTUD6B (OTU deubiquitinase 6B)
- LMX1B (LIM homeobox transcription factor 1 beta)
- FLNC (filamin C)
- COL6A3 (collagen type VI alpha 3 chain)
- RNF13 (ring finger protein 13)
- PPIB (peptidylprolyl isomerase B)
- KCNH1 (potassium voltage-gated channel subfamily H member 1)
- COL1A2 (collagen type I alpha 2 chain)
- KRT1 (keratin 1)
- HNRNPDL (heterogeneous nuclear ribonucleoprotein D like)
- FGD1 (FYVE, RhoGEF and PH domain containing 1)
- HDAC4 (histone deacetylase 4)
- MAP2K2 (mitogen-activated protein kinase kinase 2)
- SMS (spermine synthase)
- B3GALT6 (beta-1,3-galactosyltransferase 6)
- MED12 (mediator complex subunit 12)
- SP7 (Sp7 transcription factor)
- KRAS (KRas proto-oncogene, GTPase)
- NFASC (neurofascin)
- COL12A1 (collagen type XII alpha 1 chain)
- GNB2 (G protein subunit beta 2)
- IFITM5 (interferon induced transmembrane protein 5)
- FBN1 (fibrillin 1)
- PLAA (phospholipase A2 activating protein)
- COL6A1 (collagen type VI alpha 1 chain)
- BRAF (B-Raf proto-oncogene, serine/threonine kinase)

Identifier: HP:0006256
Parent terms: is a Abnormality of the hand; is a Abnormality of joint mobility
Child terms with annotated genes: Finger joint hypermobility (51); Decreased finger mobility (4)
